GO term: negative regulation of intracellular transport
Species: Gallus gallus
Database: Gene Ontology annotations
Description: Any process that stops, prevents, or reduces the frequency, rate or extent of the directed movement of substances within cells.
Identifier: GO:0032387
Synonyms: down regulation of intracellular transport; down-regulation of intracellular transport; downregulation of intracellular transport
Parent terms: is a regulation of intracellular transport; is a negative regulation of cellular process; is a negative regulation of transport
Regulates: negatively regulates intracellular transport
Child terms with annotated genes: negative regulation of intracellular lipid transport (1); negative regulation of nucleocytoplasmic transport (14); negative regulation of intracellular protein transport (12); negative regulation of cargo loading into COPII-coated vesicle (1); negative regulation of calcium ion import into sarcoplasmic reticulum (1); negative regulation of vacuolar transport (1); negative regulation of retrograde transport, endosome to Golgi (1); negative regulation of endocytic recycling (1)
Aspect: biological process
Evidence codes: IEA electronic annotation; ISS sequence or structural similarity

Genes annotated directly (2):
- CRYAA (crystallin alpha A): involved in, ISS PMID:15135047
- CRYAB (crystallin alpha B): involved in, IEA

Further genes annotated to more specific terms (20):
- PCSK9 (proprotein convertase subtilisin/kexin type 9)
- NUP153 (nucleoporin 153)
- YWHAE (tyrosine 3-monooxygenase/tryptophan 5-monooxygenase activation protein epsilon)
- CHP1 (calcineurin like EF-hand protein 1)
- INSIG1 (insulin induced gene 1)
- TPR (translocated promoter region, nuclear basket protein)
- BARD1 (BRCA1 associated RING domain 1)
- UFM1 (ubiquitin fold modifier 1)
- YWHAB (tyrosine 3-monooxygenase/tryptophan 5-monooxygenase activation protein beta)
- ARHGAP8 (Rho GTPase activating protein 8)
- CD36 (CD36 molecule)
- VPS35 (VPS35 retromer complex component)
- MDFIC (MyoD family inhibitor domain containing)
- RANGAP1 (Ran GTPase activating protein 1)
- RAB23 (RAB23, member RAS oncogene family)
- ARFIP1 (ADP ribosylation factor interacting protein 1)
- PARK7 (Parkinsonism associated deglycase)
- FERMT1 (fermitin family member 1)
- PLN (phospholamban)
- FAM76B (family with sequence similarity 76 member B)
